Organism: Mus musculus
Source: Gene Ontology annotations
Aspect: biological process
Evidence codes: IDA direct assay; IEA electronic annotation; ISO sequence orthology

Genes annotated directly (3):
- Rxra (retinoid X receptor alpha): involved in, IDA PMID:8910441; IEA; ISO
- Thrb: involved in, IEA; ISO
- Thra: involved in, IDA PMID:8910441; ISO

Complexes and other annotated entities (1):
- RXRalpha-TRalpha nuclear hormone receptor complex: involved in, IDA PMID:8910441

GO term: positive regulation of thyroid hormone receptor signaling pathway
Any process that increases the frequency, rate or extent of thyroid hormone mediated signaling pathway.
Identifier: GO:0002157
Synonyms: positive regulation of thyroid hormone mediated signaling pathway; positive regulation of thyroid hormone mediated signalling pathway
Parent terms: is a regulation of thyroid hormone receptor signaling pathway; is a positive regulation of intracellular signal transduction
Regulates: positively regulates thyroid hormone receptor signaling pathway
